Organism: Homo sapiens
Source: Harmonizome dataset GWAS Catalog SNP-Phenotype Associations
Set type: phenotype
Association: gene-phenotype associations by manual GWAS curation
Measurement: genetic association by data aggregation from genome-wide association and other genetic association studies

Genes (11):
- DNAH11 (dynein axonemal heavy chain 11)
- ADCY8 (adenylate cyclase 8)
- NCR2 (natural cytotoxicity triggering receptor 2)
- RORA (RAR related orphan receptor A)
- GRIN2B (glutamate ionotropic receptor NMDA type subunit 2B)
- PAK2 (p21 (RAC1) activated kinase 2)
- LINC00423 (long independently transcribed non-coding RNA 423)
- MGST3 (microsomal glutathione S-transferase 3)
- FARP1 (FERM, ARH/RhoGEF and pleckstrin domain protein 1)
- OBI1-AS1 (OBI1 antisense RNA 1)
- UTS2B (urotensin 2B)

Gene list: Total ventricular volume
Link: https://www.ebi.ac.uk/gwas/search?query=Total ventricular volume
